Organism: Homo sapiens
Source: BloodGen3 blood transcription modules
Method: co-expression across 16 blood transcriptome conditions

Genes (17):
PPP6R1, COPE, SOD1, LOC643031, FTL, HS.575808, EIF3J, RAB4B, TBC1D10B, LRRC8A, LOC652968, RAB1B, FAM89B, E2F4, RAB5B, PSMD2, DHX29

Module: M16.103
Module aggregate: A31
